# divided

Organism: Homo sapiens
Source: Harmonizome dataset GeneRIF Biological Term Annotations
Set type: biological term
Association: gene-biological term associations from literature-supported statements describing functions of genes
Measurement: association by literature curation

Genes (29):
- ABCA4 (ATP binding cassette subfamily A member 4)
- AGA (aspartylglucosaminidase)
- BCL2 (BCL2 apoptosis regulator)
- CALCA (calcitonin related polypeptide alpha)
- CCR4 (C-C motif chemokine receptor 4)
- CHRM3 (cholinergic receptor muscarinic 3)
- COMT (catechol-O-methyltransferase)
- CPT1A (carnitine palmitoyltransferase 1A)
- CSF2 (colony stimulating factor 2)
- CXCL8 (C-X-C motif chemokine ligand 8)
- DCTN1 (dynactin subunit 1)
- F9 (coagulation factor IX)
- GAA (alpha glucosidase)
- GCLM (glutamate-cysteine ligase modifier subunit)
- GDNF (glial cell derived neurotrophic factor)
- HNF1A (HNF1 homeobox A)
- MDM2 (MDM2 proto-oncogene)
- MICA (MHC class I polypeptide-related sequence A)
- MYC (MYC proto-oncogene, bHLH transcription factor)
- NF1 (neurofibromin 1)
- PDHA1 (pyruvate dehydrogenase E1 subunit alpha 1)
- PEX19 (peroxisomal biogenesis factor 19)
- PIGR (polymeric immunoglobulin receptor)
- RET (ret proto-oncogene)
- RORC (RAR related orphan receptor C)
- SLK (STE20 like kinase)
- TARDBP (TAR DNA binding protein)
- TP53 (tumor protein p53)
- VHL (von Hippel-Lindau tumor suppressor)
